receptor catabolic process
Rattus norvegicus, Gene Ontology annotations

The chemical reactions and pathways resulting in the breakdown of a receptor molecule, a macromolecule that undergoes combination with a hormone, neurotransmitter, drug or intracellular messenger to initiate a change in cell function.

Identifier: GO:0032801
Synonyms: receptor breakdown; receptor catabolism; receptor degradation
Parent terms: is a macromolecule catabolic process; is a receptor metabolic process
Child terms with annotated genes: low-density lipoprotein particle receptor catabolic process (1); Wnt receptor catabolic process (2); G protein-coupled receptor catabolic process (2)
Aspect: biological process
Evidence codes: IBA biological aspect of ancestor; IEA electronic annotation; ISO sequence orthology; ISS sequence or structural similarity

Genes annotated directly (9):
- Lgmn (legumain): involved in, ISS; ISO
- Tgfb1 (transforming growth factor, beta 1): involved in, ISS; IEA; ISO
- Snx25 (sorting nexin 25): involved in, ISO
- Cdk5 (cyclin-dependent kinase 5): acts upstream of or within, ISO
- Kif16b (kinesin family member 16B): involved in, ISO
- Nedd4 (NEDD4 E3 ubiquitin protein ligase): involved in, IBA; ISO
- Sh3glb1 (SH3 domain -containing GRB2-like endophilin B1): involved in, ISO
- Mvb12a (multivesicular body subunit 12A): involved in, IBA
- Capn1 (calpain 1): acts upstream of or within, ISO

Genes annotated directly: involved in, IEA; ISO (4):
- Becn1 (beclin 1)
- Pik3r4 (phosphoinositide-3-kinase, regulatory subunit 4)
- Smurf1 (SMAD specific E3 ubiquitin protein ligase 1)
- Uvrag (UV radiation resistance associated)

Further genes annotated to more specific terms (5):
Znrf3, Gprasp1, Rnf43, Becn2, Pcsk9
